Organism: Homo sapiens
Source: Probes & Drugs

Targets (20):
- HSD17B10 (hydroxysteroid 17-beta dehydrogenase 10): biochemical pActivity 4.45
- DAPK1 (death associated protein kinase 1): biochemical pActivity 5.44
- MCL1 (MCL1 apoptosis regulator, BCL2 family member): biochemical pActivity 5.79
- RECQL (RecQ like helicase): biochemical pActivity 4.8
- KDM4E (lysine demethylase 4E): biochemical pActivity 4.7
- CYP1B1 (cytochrome P450 family 1 subfamily B member 1): biochemical pActivity 6.3
- ALOX12 (arachidonate 12-lipoxygenase, 12S type): biochemical pActivity 4.8
- APEX1 (apurinic/apyrimidinic endodeoxyribonuclease 1): biochemical pActivity 4.8
- ALOX15 (arachidonate 15-lipoxygenase): biochemical pActivity 5.15
- IMPA1 (inositol monophosphatase 1): biochemical pActivity 4.8
- CYP3A4 (cytochrome P450 family 3 subfamily A member 4): biochemical pActivity 4.45
- BCL2 (BCL2 apoptosis regulator): biochemical pActivity 5.94
- HPGD (15-hydroxyprostaglandin dehydrogenase): biochemical pActivity 4.5
- MAPT (microtubule associated protein tau): biochemical pActivity 4.9
- DYRK1A (dual specificity tyrosine phosphorylation regulated kinase 1A): biochemical pActivity 5.34
- MAOA (monoamine oxidase A): biochemical pActivity 4.52
- MAPK1 (mitogen-activated protein kinase 1): biochemical pActivity 4.8
- SBMC: biochemical pActivity 4.43
- ALDH1A1 (aldehyde dehydrogenase 1 family member A1): biochemical pActivity 4.61
- GAG-POL: biochemical pActivity 4.1

Compound: ALIZARIN
